Kinase: TBK1 (TANK binding kinase 1)
Species: Homo sapiens
Database: PTMsigDB
Category: kinase substrate sites from in vitro kinase-to-phosphosite screens

Substrates and sites (138):
- AHNAK (AHNAK nucleoprotein): S1170
- AKT1S1 (AKT1 substrate 1): S81
- ALDOA (aldolase, fructose-bisphosphate A): S17; S354
- ALYREF (Aly/REF export factor): S8
- ANXA2 (annexin A2): S127
- ANXA5 (annexin A5): S37
- APC (APC regulator of Wnt signaling pathway): S1760; S1763
- ARFGAP1 (ARF GTPase activating protein 1): S174; S348
- ARFGAP3 (ARF GTPase activating protein 3): S226; S229
- ARHGDIA (Rho GDP dissociation inhibitor alpha): S24
- ARL6IP4 (ARF like GTPase 6 interacting protein 4): S130
- ATP1A1 (ATPase Na+/K+ transporting subunit alpha 1): S217
- ATP5F1A (ATP synthase F1 subunit alpha): S53
- ATXN2L (ataxin 2 like): S563
- BCL2L13 (BCL2 like 13): S375; T374
- BCL7B (BAF chromatin remodeling complex subunit BCL7B): S120
- BTF3 (basic transcription factor 3): S149
- CALD1 (caldesmon 1): S123; S125; S52
- CALU (calumenin): S125
- CARS1 (cysteinyl-tRNA synthetase 1): S388
- CCAR2 (cell cycle and apoptosis regulator 2): S687
- CCDC124 (coiled-coil domain containing 124): S141
- CCT6A (chaperonin containing TCP1 subunit 6A): S205
- CDC42EP4 (CDC42 effector protein 4): S239
- CDV3 (CDV3 homolog): S8
- CEP170 (centrosomal protein 170): S866
- CHORDC1 (cysteine and histidine rich domain containing 1): S51; S55
- CIAO2B (cytosolic iron-sulfur assembly component 2B): S40
- CLIP1 (CAP-Gly domain containing linker protein 1): S195
- CNOT12 (CCR4-NOT transcription complex subunit 12): S872; S936
- CTNND1 (catenin delta 1): S230
- CTTN (cortactin): S432
- DDX24 (DEAD-box helicase 24): S288
- DFFA (DNA fragmentation factor subunit alpha): S305
- EIF1 (eukaryotic translation initiation factor 1): S9
- EIF3B (eukaryotic translation initiation factor 3 subunit B): S185
- EIF4B (eukaryotic translation initiation factor 4B): S71
- EIF4H (eukaryotic translation initiation factor 4H): S14; S94
- EIF5B (eukaryotic translation initiation factor 5B): S66
- EPRS1 (glutamyl-prolyl-tRNA synthetase 1): S750
- ERCC5 (ERCC excision repair 5, endonuclease): S382
- FAM120A (family with sequence similarity 120 member A): S417
- FASN (fatty acid synthase): S286
- FHL2 (four and a half LIM domains 2): S238
- FLNA (filamin A): S1891
- FUBP1 (far upstream element binding protein 1): S52; T51
- FUS (FUS DNA/RNA binding protein): S461
- FXR2 (FMR1 autosomal homolog 2): S603
- G3BP2 (G3BP stress granule assembly factor 2): S235
- GIGYF2 (GRB10 interacting GYF protein 2): S189
- GPATCH4 (G-patch domain containing 4 (gene/pseudogene)): S272
- GPHN (gephyrin): S262
- GRIPAP1 (GRIP1 associated protein 1): S635
- HBS1L (HBS1 like translational GTPase): S67
- HDGF (heparin binding growth factor): S239
- HNRNPH1 (heterogeneous nuclear ribonucleoprotein H1): S281
- HNRNPH2 (heterogeneous nuclear ribonucleoprotein H2): S282
- HNRNPM (heterogeneous nuclear ribonucleoprotein M): S579
- HNRNPU (heterogeneous nuclear ribonucleoprotein U): S59
- HSBP1 (heat shock factor binding protein 1): T29
- HSP90AA1 (heat shock protein 90 alpha family class A member 1): S476
- HSPA8 (heat shock protein family A (Hsp70) member 8): S541; S544
- HSPB1 (heat shock protein family B (small) member 1): T180
- ILF2 (interleukin enhancer binding factor 2): S385
- JPT1 (Jupiter microtubule associated homolog 1): S46
- KDM1A (lysine demethylase 1A): S126
- KHDRBS1 (KH RNA binding domain containing, signal transduction associated 1): S29
- KRT18 (keratin 18): S93; S305
- LASP1 (LIM and SH3 protein 1): S194
- LIMA1 (LIM domain and actin binding 1): S402; S406
- LIMCH1 (LIM and calponin homology domains 1): S45
- LSM14B (LSM family member 14B): S349
- MAP4 (microtubule associated protein 4): S5
- MAPK1IP1L (mitogen-activated protein kinase 1 interacting protein 1 like): S6
- MATR3 (matrin 3): S211; S109
- MCM3 (minichromosome maintenance complex component 3): S704
- MDH1 (malate dehydrogenase 1): S243
- MTA2 (metastasis associated 1 family member 2): S433
- MYH9 (myosin heavy chain 9): S1304
- NAP1L4 (nucleosome assembly protein 1 like 4): S12
- NCBP1 (nuclear cap binding protein subunit 1): S33
- NCCRP1 (NCCRP1, F-box associated domain containing): S21
- NELFE (negative elongation factor complex member E): S113
- NHSL3 (NHS like 3): S93
- NME1 (NME/NM23 nucleoside diphosphate kinase 1): T7
- NPM1 (nucleophosmin 1): S43
- NUDCD2 (NudC domain containing 2): S142
- NUMA1 (nuclear mitotic apparatus protein 1): S1792
- NUP153 (nucleoporin 153): S182
- PDE3A (phosphodiesterase 3A): S1103
- PDIA3 (protein disulfide isomerase family A member 3): S474
- PDXDC1 (pyridoxal dependent decarboxylase domain containing 1): S633; S695
- PFKP (phosphofructokinase, platelet): S783
- PJA2 (praja ring finger ubiquitin ligase 2): S196
- PKM (pyruvate kinase M1/2): S100
- PLCL2 (phospholipase C like 2): T458
- PPP1R12A (protein phosphatase 1 regulatory subunit 12A): S844
- PPP6R3 (protein phosphatase 6 regulatory subunit 3): S642
- PRDX1 (peroxiredoxin 1): S126
- PRDX6 (peroxiredoxin 6): S186
- PRKCSH (PRKCSH beta subunit of glucosidase II): S168
- PSMD4 (proteasome 26S subunit ubiquitin receptor, non-ATPase 4): S358
- PXN (paxillin): S83
- RACGAP1 (Rac GTPase activating protein 1): S214
- RBMX (RNA binding motif protein X-linked): S319
- RIF1 (replication timing regulatory factor 1): S1663
- RPL13 (ribosomal protein L13): S109
- RPL24 (ribosomal protein L24): S7
- RPS26 (ribosomal protein S26): S57
- RPS28 (ribosomal protein S28): S41
- RPSA (ribosomal protein SA): S75
- RRM1 (ribonucleotide reductase catalytic subunit M1): S780
- RRP1B (ribosomal RNA processing 1B): S404
- SCAF11 (SR-related CTD associated factor 11): S743
- SERBP1 (SERPINE1 mRNA binding protein 1): S202
- SF3B1 (splicing factor 3b subunit 1): S322
- SOD1 (superoxide dismutase 1): S99
- SP1 (Sp1 transcription factor): S7
- SPART (spartin): T101
- SRRM2 (serine/arginine repetitive matrix 2): S864
- SRSF1 (serine and arginine rich splicing factor 1): S182
- SUB1 (SUB1 regulator of transcription): S10
- SUMO2 (small ubiquitin like modifier 2): S28
- TANK (TRAF family member associated NFKB activator): S228
- TBK1 (TANK binding kinase 1): S172; S716
- TBX3 (T-box transcription factor 3): S580
- TFG (trafficking from ER to golgi regulator): S197
- TFRC (transferrin receptor): T21
- TJP1 (tight junction protein 1): S985
- TKT (transketolase): S3
- TMSB10 (thymosin beta 10): S12
- TMX1 (thioredoxin related transmembrane protein 1): S270
- TRAFD1 (TRAF-type zinc finger domain containing 1): S320
- VBP1 (VHL binding protein 1): S157
- VCP (valosin containing protein): S13; S37
- XRCC6 (X-ray repair cross complementing 6): S27
- YAP1 (Yes1 associated transcriptional regulator): S349; S351
- ZRANB2 (zinc finger RANBP2-type containing 2): S181
